Organism: Gallus gallus
Source: miEAA, GO Annotations indirect mature

microRNAs (1):
gga-miR-2131-5p

microRNA set: response to lipopolysaccharide (GO:0032496)
